Organism: Aspergillus nidulans FGSC A4
Source: Gene Ontology annotations
Aspect: cellular component
Evidence codes: IBA biological aspect of ancestor; IEA electronic annotation

Genes annotated directly (6):
- ANIA_01237 (recombinase RAD51): located in, IEA
- pacG: is active in, IBA
- ANIA_06015 (protein ndtA): is active in, IBA
- psf2 (DNA replication protein PSF2): located in, IEA
- ANIA_08259 (putative meiosis-specific topoisomerase Spo11): is active in, IBA
- ANIA_07297 (uncharacterized protein): located in, IEA

Further genes annotated to more specific terms (78):
- ANIA_03693 (SIF2 family protein)
- ANIA_10855 (DNA-directed DNA polymerase alpha subunit POL12)
- ANIA_00260 (DNA primase subunit PRI2)
- pif1
- acnA
- ANIA_08076 (MYB DNA-binding domain protein)
- ANIA_10635 (chromatin-binding protein CTF4)
- ANIA_00582 (putative replication factor-a protein)
- ANIA_07423 (replication factor A subunit protein RFA1)
- ANIA_00228 (MCM DNA helicase complex subunit MCM6)
- ANIA_06616 (protein nuvG)
- ANIA_07439 (DNA polymerase epsilon noncatalytic subunit)
- rvb1 (RuvB family ATP-dependent DNA helicase pontin)
- swc4
- ANIA_01546 (transcriptional regulator SIN3)
- ANIA_09100 (uncharacterized protein)
- ANIA_06827 (putative ssDNA binding protein Ssb3)
- ANIA_10408 (uncharacterized protein)
- ANIA_02446 (putative DNA polymerase delta subunit 4)
- ANIA_03178 (protein sds3)
- eaf3
- pol2
- ANIA_03619 (MRX complex DNA-binding subunit)
- psf3 (DNA replication protein PSF3)
- ANIA_07300 (protein cphB)
- swr1 (protein swr1)
- ANIA_05911 (putative chromatin remodeling complex subunit (Arp8))
- ANIA_02095 (putative HIT finger domain protein)
- ANIA_08187 (protein prwA)
- slx4 (protein slx4)
- ANIA_10755 (DNA-directed DNA polymerase alpha catalytic subunit POL1)
- cbfA (putative CBF/NF-Y family transcription factor)
- ANIA_10470 (DNA-directed DNA polymerase delta subunit POL31)
- ANIA_07475 (putative signal transducer)
- ANIA_03033 (DNA primase subunit PRI1)
- tof1 (putative DNA repair protein (Tof1))
- ino80 (chromatin-remodeling ATPase INO80)
- rpdA (histone deacetylase RPD3)
- ANIA_01453 (protein depA)
- ANIA_01375 (protein rxtB)
- ANIA_05992 (mini-chromosome maintenance complex protein 7)
- mus81
- ANIA_02487 (actin-related protein ARP5)
- ANIA_10497 (MCM DNA helicase complex subunit MCM3)
- ANIA_07308 (uncharacterized protein)
- AN10560
- ANIA_03834 (uncharacterized protein)
- ANIA_07723 (origin recognition complex subunit 2)
- ANIA_07325 (DNA-directed DNA polymerase delta POL3)
- ANIA_06070 (MCM DNA helicase complex subunit MCM4)
- ANIA_05099 (protein lafA)
- ANIA_07994 (MCM DNA helicase complex subunit MCM5)
- ANIA_04959 (Mcm10/DnaG-type zinc finger protein)
- ANIA_10072 (origin of replication complex subunit 5 family protein)
- psf1
- hhoA
- ANIA_05516 (putative meiosis specific protein Hop1)
- sld5 (putative GINS DNA replication complex subunit Sld5)
- ANIA_02485 (uncharacterized protein)
- ANIA_02491 (MCM DNA helicase complex subunit MCM2)
- ANIA_05892 (origin recognition complex subunit 4)
- hosA (histone deacetylase HOS2)
- slx1
- ANIA_00083 (TATA-binding protein-associated factor taf30)
- ANIA_09092 (uncharacterized protein)
- ANIA_00430 (putative Sin3 complex subunit (Stb2))
- ANIA_01207 (origin recognition complex subunit 1)
- ANIA_03620 (putative DNA repair protein Rad1)
- yaf9 (YEATS domain-containing protein YAF9)
- ANIA_06260 (PAPA-1-like domain-containing protein)
- ANIA_01435 (putative origin recognition complex subunit 3)
- ANIA_04694 (protein ctiF)
- ANIA_05973 (serine/threonine protein kinase pkcB)
- ANIA_05570 (protein phoW)
- rvb2 (RuvB family ATP-dependent DNA helicase reptin)
- ANIA_06977
- arp6 (actin-related protein arp6)
- ANIA_03446 (putative TBP interacting domain protein)

GO term: nuclear chromosome
A chromosome that encodes the nuclear genome and is found in the nucleus of a eukaryotic cell during the cell cycle phases when the nucleus is intact.
Identifier: GO:0000228
Parent terms: is a chromosome; part of nuclear lumen
Child terms with annotated genes: condensed nuclear chromosome (8); GINS complex (4); Swr1 complex (10); nuclear origin of replication recognition complex (5); epsilon DNA polymerase complex (3); nucleolar chromatin (2); Ino80 complex (12); Slx1-Slx4 complex (2); Set3 complex (3); nuclear replication fork (24); Rpd3L-Expanded complex (6); Sin3-type complex (11); CMG complex (6)
